Hypofibrinogenemia
Homo sapiens, Enrichr library DisGeNET

Set type: genes associated with a disease
Resource: https://www.disgenet.org

Genes (22):
- UNC13D (unc-13 homolog D)
- F3 (coagulation factor III, tissue factor)
- FLT3 (fms related receptor tyrosine kinase 3)
- IL2 (interleukin 2)
- EGR1 (early growth response 1)
- PRF1 (perforin 1)
- VTN (vitronectin)
- FGG (fibrinogen gamma chain)
- PLAT (plasminogen activator, tissue type)
- FANCB (FA complementation group B)
- PLAU (plasminogen activator, urokinase)
- SERPINC1 (serpin family C member 1)
- CFH (complement factor H)
- FGA (fibrinogen alpha chain)
- FGB (fibrinogen beta chain)
- OTOR (otoraplin)
- PLG (plasminogen)
- COX8A (cytochrome c oxidase subunit 8A)
- F2 (coagulation factor II, thrombin)
- CD46 (CD46 molecule)
- VWF (von Willebrand factor)
- TAT (tyrosine aminotransferase)
